# PMC5833767-41419 2018 303 MOESM1 ESM.docx-0-Down-regulated Genes

Organism: Homo sapiens
Source: Enrichr library Rummagene signatures
Set type: gene sets mined from supplementary tables of open-access papers
Resource: https://rummagene.com/

Labelled down (10):
- ADGRF1 (adhesion G protein-coupled receptor F1)
- CITED1 (Cbp/p300 interacting transactivator with ED-rich tail 1)
- CITED2 (Cbp/p300 interacting transactivator with ED-rich tail 2)
- H1-3 (H1.3 linker histone, cluster member)
- HMGCS1 (3-hydroxy-3-methylglutaryl-CoA synthase 1)
- INSIG1 (insulin induced gene 1)
- RGS16 (regulator of G protein signaling 16)
- RGS3 (regulator of G protein signaling 3)
- SOCS2 (suppressor of cytokine signaling 2)
- SPON2 (spondin 2)

Study: PMC5833767
